# PD216913

Organism: Homo sapiens
Source: Probes & Drugs

Targets (9):
- ALDH1A1 (aldehyde dehydrogenase 1 family member A1): biochemical pActivity 4.5
- CHEK1 (checkpoint kinase 1): biochemical pActivity 4.6
- FBXO3 (F-box protein 3): biochemical pActivity 4.85
- FFP: biochemical pActivity 4.8
- KDM4E (lysine demethylase 4E): biochemical pActivity 5.2
- LIMK1 (LIM domain kinase 1): biochemical pActivity 5.0
- MAPK14 (mitogen-activated protein kinase 14): biochemical pActivity 4.3
- MAPT (microtubule associated protein tau): biochemical pActivity 4.8
- TGR: biochemical pActivity 4.4
